# heat sensitivity: increased

Organism: Candida albicans SC5314
Source: Candida Genome Database phenotype annotations

Sensitivity to temperatures that are higher than optimal growth temperature.

Genes whose perturbation gives this phenotype (62):
- FGR15 (Fgr15p): null, homozygous diploid, systematic mutation set, elevated temperature, strongly sensitive PMID:20041210
- CDC11 (septin): null, homozygous diploid, classical genetics, septin ring is temporarily disrupted PMID:12181342
- PLC1 (phosphatidylinositol phospholipase C): repressible, heterozygous diploid, classical genetics PMID:16207920
- SPT8: null, homozygous diploid, classical genetics PMID:35350439
- CDC12 (septin): conditional, heterozygous diploid, classical genetics, elevated temperatures PMID:22886998
- SSK1 (mitogen-activated protein kinase kinase kinase): null, homozygous diploid, classical genetics PMID:14555484
- PMT2 (dolichyl-phosphate-mannose-protein mannosyltransferase): null, heterozygous diploid, classical genetics PMID:15659169
- ESS1 (peptidylprolyl isomerase): conditional, heterozygous diploid, classical genetics, elevated temperature, cells arrest in late mitosis, after nuclear division, at nonpermissive temperature PMID:11805043
- CDC10 (septin): null, homozygous diploid, classical genetics PMID:12181342
- CTA8 (stress-responsive transcription factor): reduction of function, homozygous diploid, classical genetics PMID:20817114
- CAALFM_CR10140WA (uncharacterized protein): null, homozygous diploid, classical genetics, 45 deg PMID:26087349
- OCH1 (Och1p): null, homozygous diploid, classical genetics PMID:16263704
- CAALFM_C101010WA (uncharacterized protein): null, homozygous diploid, classical genetics, 45 deg PMID:26087349
- HSP60 (chaperone ATPase): null, heterozygous diploid, classical genetics, 30-42 degree C heat shock in the presence of the respiratory, no difference was observed in the absence of Antimycin A PMID:21209325; reduction of function, heterozygous diploid, classical genetics, 30-42 degree C heat shock in the presence of the respiratory, no difference was observed in the absence of Antimycin A PMID:21209325
- SEC3 (GTP-Rho binding exocyst subunit): null, homozygous diploid, classical genetics, 37 deg C, slow growth at 37 deg C; no growth at 42 deg C PMID:17504812
- END3 (End3p): null, homozygous diploid, classical genetics PMID:35234488
- SLA1 (cytoskeletal protein-binding protein): null, homozygous diploid, classical genetics, lost viability at 42 deg PMID:22787279
- SUR7 (Sur7p): null, homozygous diploid, classical genetics, 42 degrees C, impaired growth at 42 degrees C is partially overcome by the addition of 1M NaCl PMID:20433738
- BUD2 (Bud2p): null, homozygous diploid, classical genetics PMID:16002653
- MMS21 (SUMO ligase): null, homozygous diploid, classical genetics PMID:30530734
- HSP70 (Hsp70 family chaperone): null, homozygous diploid, classical genetics, mutant viable but unable to grow at 42 deg PMID:26749104
- ECM33 (Ecm33p): null, homozygous diploid, classical genetics PMID:26870022
- VPS11 (tethering complex subunit): null, homozygous diploid, classical genetics PMID:12796286
- SNF6: repressible, heterozygous diploid, classical genetics, repressible conditions (+doxycycline) PMID:29152582
- MKC1 (mitogen-activated serine/threonine-protein kinase): null, homozygous diploid, classical genetics PMID:7891715; null, heterozygous diploid, classical genetics, loss of viability at high temperature PMID:7891715
- TPS2 (trehalose-phosphatase): null, homozygous diploid, classical genetics, 37 deg C, slow growth at 37 deg C; no growth at 42 deg C PMID:19231283; null, homozygous diploid, classical genetics PMID:11895938
- PST3 (flavodoxin-like fold family protein): null, homozygous diploid, classical genetics, 45 deg PMID:26087349
- TOR1 (phosphatidylinositol kinase-related protein kinase): reduction of function, heterozygous diploid, classical genetics, repressing conditions (+doxycycline), 43 deg C PMID:35687592
- PES1 (mRNA-binding ribosome synthesis protein): repressible, heterozygous diploid, classical genetics, 37 deg C, rich medium PMID:19075239
- PMT1 (dolichyl-phosphate-mannose-protein mannosyltransferase): null, homozygous diploid, classical genetics PMID:15659169
- CAALFM_C103600WA (dolichyl-diphosphooligosaccharide-protein glycotransferase): null, homozygous diploid, classical genetics, 45 deg PMID:26087349
- HSP104 (chaperone ATPase): reduction of function, heterozygous diploid, classical genetics, 30-42?C heat shock PMID:21209325
- VPS34 (phosphatidylinositol 3-kinase): null, homozygous diploid, classical genetics PMID:11065354
- NUO2 (Nuo2p): null, homozygous diploid, classical genetics, 45 deg PMID:26087349
- SWI4 (SBF complex DNA-binding subunit): null, homozygous diploid, systematic mutation set, elevated temperature, strongly sensitive PMID:20041210
- ALI1 (Ali1p): null, homozygous diploid, classical genetics, 45 deg PMID:26087349
- GZF3 (Gzf3p): null, homozygous diploid, systematic mutation set, elevated temperature, strongly sensitive PMID:20041210
- CAC2 (Cac2p): null, homozygous diploid, classical genetics, elevated temperatures PMID:23417560
- PHO84 (phosphate transporter): null, homozygous diploid, classical genetics, elevated temperature PMID:32184254
- MSB2 (Msb2p): null, homozygous diploid, classical genetics, mutant viable but unable to grow at 42 deg PMID:26749104
- TUP1 (chromatin-silencing transcriptional regulator): null, homozygous diploid, classical genetics PMID:9204892
- SLA2 (Sla2p): null, homozygous diploid, classical genetics, elevated temperature PMID:19778960
- RAS1 (Ras family GTPase): overexpression, homozygous diploid, classical genetics PMID:10515923; activation, heterozygous diploid, classical genetics
- HIT1 (Hit1p): null, homozygous diploid, classical genetics PMID:16939537
- RSR1 (Ras family GTPase): null, homozygous diploid, classical genetics PMID:16002653
- CBF1 (Cbf1p): null, homozygous diploid, classical genetics PMID:14659878
- SMT3 (SUMO family protein): repressible, heterozygous diploid, classical genetics, heat shock at 30, 37 and 42 degrees C PMID:21209325; null, homozygous diploid, classical genetics, heat shock at 30, 37 and 42 degrees C PMID:21209325
- PDE2 (3',5'-cyclic-nucleotide phosphodiesterase): null, homozygous diploid, classical genetics PMID:14523128
- RCK2 (serine/threonine protein kinase): null, homozygous diploid, classical genetics, elevated temperatures PMID:20402792
- TPS1 (alpha,alpha-trehalose-phosphate synthase (UDP-forming) TPS1): null, homozygous diploid, classical genetics, glucose-containing medium at 42 deg C PMID:9683476
- SPT6 (chromatin-remodeling histone chaperone): null, homozygous diploid, classical genetics, elevated temperature, no growth PMID:20060921
- IQG1 (Iqg1p): null, homozygous diploid, classical genetics, heat enhances morphology defects; cells are inviable at 42 deg PMID:18923418
- RER2 (ditrans,polycis-polyprenyl diphosphate synthase): repressible, heterozygous diploid, classical genetics, repressing conditions (met/cys), 37 deg PMID:24875421
- IML3: repressible, homozygous diploid, large-scale survey, repressed mutant shows growth defects at temps above 37 deg C PMID:39126650
- UBI4 (ubiquitin): null, homozygous diploid, classical genetics, elevated temperatures PMID:21269335; repressible, heterozygous diploid, classical genetics, sensitive to chronic heat stress, but not heat shock, at stationary phase on glycerol PMID:12742065
- NMT1 (glycylpeptide N-tetradecanoyltransferase): conditional, heterozygous diploid, classical genetics, 37 deg C in absence of myristate, G447D mutation causes decrease in enzyme efficiency PMID:7565086
- ESA1 (NuA4 histone acetyltransferase complex catalytic subunit): null, homozygous diploid, classical genetics PMID:23355007
- BMH1 (14-3-3 family protein): reduction of function, heterozygous diploid, classical genetics, elevated temperature, mutant allele integrated at URA3 in bmh1 homozygous null background PMID:15549319
- SPT7 (SAGA histone acetyltransferase complex subunit): null, homozygous diploid, classical genetics PMID:35350439
- CDC53 (cullin): conditional, heterozygous diploid, classical genetics, restrictive temperature, upon shift, cells stop dividing and produce germ tube-like extensions PMID:22080453
- SSN6 (transcription regulator): null, homozygous diploid, classical genetics, 43 deg C PMID:12581357
- YDJ1 (type I HSP40 co-chaperone): null, homozygous diploid, classical genetics, higher temperature PMID:29082232
